# multimeric ribonuclease P complex

Organism: Bos taurus
Source: Gene Ontology annotations
Aspect: cellular component
Evidence codes: IBA biological aspect of ancestor; IEA electronic annotation; ISS sequence or structural similarity

A ribonuclease P complex that generally contains a single RNA molecule and several protein molecules. Examples of this complex are found in Archaeal species.

Genes annotated directly (5):
- POP5 (POP5 homolog, ribonuclease P/MRP subunit): part of, IEA; ISS; IBA
- POP4 (POP4 homolog, ribonuclease P/MRP subunit): part of, ISS
- RPP40 (ribonuclease P/MRP subunit p40): part of, ISS; IBA; IEA
- POP7 (POP7 homolog, ribonuclease P/MRP subunit): part of, ISS
- RPP38 (ribonuclease P/MRP subunit p38): part of, ISS; IBA; IEA

Genes annotated directly: part of, IEA (4):
- POP1 (POP1 homolog, ribonuclease P/MRP subunit)
- RPP21 (ribonuclease P/MRP subunit p21)
- RPP25 (ribonuclease P and MRP subunit p25)
- RPP30 (ribonuclease P/MRP subunit p30)

Identifier: GO:0030681
Synonyms: multimeric RNase P complex
Parent terms: is a ribonuclease P complex
Child terms with annotated genes: nucleolar ribonuclease P complex (8)
